lipoprotein particle
Canis lupus familiaris, Gene Ontology annotations

A spherical particle containing non-covalently associated proteins and lipids. Examples are plasma lipoprotein particles which transport lipids in the blood or lymph.

Identifier: GO:1990777
Parent terms: is a protein-lipid complex
Child terms with annotated genes: plasma lipoprotein particle (18)
Aspect: cellular component
Evidence codes: IEA electronic annotation

Genes annotated directly (1):
- APOE (apolipoprotein E): part of, IEA

Further genes annotated to more specific terms (17):
APOA1, APOA2, APOC4, APOC1, CLU, APOC3, APOB, LOC751814, APOM, APOC2, PLA2G7, APOA5, PON1, PCYOX1, SELENOS, APOH, APOA4
